Organism: Mus musculus
Source: DIANA-TarBase v9

Targets supported by HITS-CLIP (88):
- Abce1 (ATP-binding cassette, sub-family E member 1)
- Ankrd17 (ankyrin repeat domain 17)
- Arfgef1 (ARF guanine nucleotide exchange factor 1)
- Arhgap5 (Rho GTPase activating protein 5)
- Arhgef12 (Rho guanine nucleotide exchange factor 12)
- Arid1a (AT-rich interaction domain 1A)
- Atp2a2 (ATPase, Ca++ transporting, cardiac muscle, slow twitch 2)
- Atxn2 (ataxin 2)
- Bclaf1 (BCL2-associated transcription factor 1)
- Bmper (BMP-binding endothelial regulator)
- Ccdc80 (coiled-coil domain containing 80)
- Cers2 (ceramide synthase 2)
- Chd1 (chromodomain helicase DNA binding protein 1)
- Chd4 (chromodomain helicase DNA binding protein 4)
- Crebrf (CREB3 regulatory factor)
- Cyb5r3 (cytochrome b5 reductase 3)
- D5Ertd579e (DNA segment, Chr 5, ERATO Doi 579, expressed)
- Dars1 (aspartyl-tRNA synthetase 1)
- Dnajb14 (DnaJ heat shock protein family (Hsp40) member B14)
- Dot1l (DOT1 like histone lysine methyltransferase)
- Dstn (destrin)
- Fam168a (family with sequence similarity 168, member A)
- Fermt2 (fermitin family member 2)
- Fnbp1l (formin binding protein 1-like)
- Ggnbp2 (gametogenetin binding protein 2)
- Gna12 (guanine nucleotide binding protein, alpha 12)
- Gnpda2 (glucosamine-6-phosphate deaminase 2)
- Golm2 (golgi membrane protein 2)
- Herc2 (HECT and RLD domain containing E3 ubiquitin protein ligase 2)
- Hoxc4 (homeobox C4)
- Huwe1 (HECT, UBA and WWE domain containing 1)
- Il6st (interleukin 6 signal transducer)
- Itch (itchy, E3 ubiquitin protein ligase)
- Kalrn (kalirin, RhoGEF kinase)
- Kpna1 (karyopherin subunit alpha 1)
- Lamb1 (laminin B1)
- Lmbrd2 (LMBR1 domain containing 2)
- Lmtk2 (lemur tyrosine kinase 2)
- Mast4 (microtubule associated serine/threonine kinase family member 4)
- Mbtd1 (mbt domain containing 1)
- Mmp14 (matrix metallopeptidase 14 (membrane-inserted))
- Msn (moesin)
- Mycbp2 (MYC binding protein 2, E3 ubiquitin protein ligase)
- Myh1 (myosin, heavy polypeptide 1, skeletal muscle, adult)
- Myo5a (myosin VA)
- Nars1 (asparaginyl-tRNA synthetase 1)
- Ncbp1 (nuclear cap binding protein subunit 1)
- Ndst1 (N-deacetylase/N-sulfotransferase (heparan glucosaminyl) 1)
- Nras (Nras proto-oncogene, GTPase)
- Nup188 (nucleoporin 188)
- Nup98 (nucleoporin 98)
- Pak2 (p21 (RAC1) activated kinase 2)
- Pakap (paralemmin A kinase anchor protein)
- Pdia3 (protein disulfide isomerase associated 3)
- Phf3 (PHD finger protein 3)
- Pigs (phosphatidylinositol glycan anchor biosynthesis, class S)
- Pik3r3 (phosphoinositide-3-kinase regulatory subunit 3)
- Plec (plectin)
- Pnn (pinin)
- Prkci (protein kinase C, iota)
- Prmt2ip (PRMT2 interacting protein)
- Ptpn23 (protein tyrosine phosphatase, non-receptor type 23)
- Ptpra (protein tyrosine phosphatase receptor type A)
- Raph1 (Ras association (RalGDS/AF-6) and pleckstrin homology domains 1)
- Rasal2 (RAS protein activator like 2)
- Rhoq (ras homolog family member Q)
- Rps6ka3 (ribosomal protein S6 kinase A3)
- Sec63 (SEC63 homolog, protein translocation regulator)
- Sfpq (splicing factor proline/glutamine rich (polypyrimidine tract binding protein associated))
- Shcbp1 (Shc SH2-domain binding protein 1)
- Sipa1l1 (signal-induced proliferation-associated 1 like 1)
- Skp1 (S-phase kinase-associated protein 1)
- Socs5 (suppressor of cytokine signaling 5)
- Sp1 (trans-acting transcription factor 1)
- Srgap2 (SLIT-ROBO Rho GTPase activating protein 2)
- Supt6 (SPT6, histone chaperone and transcription elongation factor)
- Tbx15 (T-box 15)
- Timp3 (tissue inhibitor of metalloproteinase 3)
- Tnrc6b (trinucleotide repeat containing 6b)
- Trrap (transformation/transcription domain-associated protein)
- Tubb5 (tubulin, beta 5 class I)
- Usp34 (ubiquitin specific peptidase 34)
- Usp6nl (USP6 N-terminal like)
- Washc5 (WASH complex subunit 5)
- Xrn2 (5'-3' exoribonuclease 2)
- Zeb2 (zinc finger E-box binding homeobox 2)
- Zfp280d (zinc finger protein 280D)
- Zfp800 (zinc finger protein 800)

Targets supported by qCLASH (1):
Crls1

microRNA: mmu-miR-712-5p
